GO term: minus-end-directed microtubule motor activity
Species: Drosophila melanogaster
Database: Gene Ontology annotations
Description: A motor activity that generates movement along a microtubule toward the minus end, driven by ATP hydrolysis.
Identifier: GO:0008569
Synonyms: ATP-dependent microtubule motor activity, minus-end-directed; ATP-dependent minus-end-directed microtubule motor activity; microtubule motor activity, minus-end-directed; minus-end-directed ATP-dependent microtubule motor activity
Parent terms: is a microtubule motor activity
Aspect: molecular function
Evidence codes: IBA biological aspect of ancestor; IDA direct assay; IEA electronic annotation; ISS sequence or structural similarity; NAS non-traceable author statement

Genes annotated directly (7):
- Dhc1 (Dynein heavy chain 1): enables, IEA; IBA
- Dhc98D (Dynein heavy chain at 89D): enables, IEA; IBA
- Kif3C (Kinesin family member 3C): enables, NAS PMID:12386932
- kl-2 (male fertility factor kl2): enables, IEA
- kl-3 (male fertility factor kl3): enables, IEA
- kl-5 (male fertility factor kl5): enables, IEA
- ncd (non-claret disjunctional): enables, IDA PMID:27452403; NAS PMID:9484596

Genes annotated directly: enables, IEA; ISS; IBA (8):
- Dhc62B (Dynein heavy chain at 62B)
- Dhc36C (Dynein heavy chain at 36C)
- Dhc64C (Dynein heavy chain 64C)
- Dhc93AB (Dynein heavy chain at 93AB)
- Dhc16F (Dynein heavy chain at 16F)
- btv (beethoven)
- Dnah3 (dynein, axonemal, heavy chain 3)
- CG3339 (uncharacterized protein)
